periventricular stratum of r6Tr
Mus musculus (genes given as human orthologs), Harmonizome dataset Allen Brain Atlas Adult Mouse Brain Tissue Gene Expression Profiles

Set type: tissue
Association: gene-tissue associations by differential expression of gene across tissues
Measurement: gene expression by in situ hybridization

High expression (892):
DNAJC5G, SNRPN, IDH3B, GAS2L1, ADPRH, DCAF11, PKD2L1, DNAJC27, AARD, SERAC1, TRIP11, VCPIP1, PGK1, DMBX1, EIF3J, SPMAP2, TMEM253, FBXW2, ADH5, TMEM260, LTA4H, ALDH5A1, XIRP1, RPL3L, NOBOX,
GALNTL5, PDZD7, RAP1GAP, RHOT1, CEP164, PARG, GHRH, DSC2, CSGALNACT2, MFN2, LINGO4, SLC35B1, MAST4, SYCP2, BOLA1, MBTPS2, ARMCX5, FOXF1, ZNF112, TRMU, IDH3G, SDAD1, ALDOA, JAK3, TRAPPC8,
IL7R, SOX18, SSBP3, DMAC2, FASTK, PRKAA1, UBQLN1, NOX3, NUDT22, TAFAZZIN, PHB1, TRAT1, ABHD8, APOBR, GALR2, APBA3, CCDC97, OR8D4, ITGA2, WASHC5, TERB1, DARS2, LRPPRC, DDX1, PSMC1,
MFSD11, BEND3, CAPZA3, RAVER1, ANKRD13D, PTPRC, ADSS2, COXFA4, ANKRD34B, MORF4L1, TMTC3, DOK7, CYP2S1, ATP5MG, BABAM1, CRAMP1, COL13A1, LYPD4, SUDS3, PDE7A, MGAT4B, SLC22A23, JAZF1, LRRC47, RAB11A,
ATG9B, MKKS, PRPF18, SMIM23, KLC4, IQCH, ZNF398, LYRM4, ENO1, KIF13B, FAN1, REL, MSH3, ISCA2, UHMK1, UCP3, CKAP2L, CCDC61, USP49, LAMTOR2, MINAR1, CLUH, GGA3, TCF19, YJU2B,
NT5C3B, ENPP4, VSIG10, WDR20, NDUFAF7, COG6, APCS, NDST2, MIP, MFSD12, ZNF622, PSMD1, FAU, COQ9, CHURC1, FBXO33, CCDC38, TTC39A, ZNF704, PRDM10, COG5, GPX2, SLC2A2, GOT1, AICDA,
NELFB, CEBPG, ARHGEF10L, PHF20, EHF, EPS15L1, EVA1B, LNX1, CNNM2, BIN3, DCAF8, ARFGEF2, RIPPLY2, LRRC8C, LDAH, CLASP1, SUCLA2, CHRNA1, CLPTM1, ABAT, RPS27A, SNX32, RAB29, NSD2, RPL17,
CIMAP1A, ELAPOR2, ATP8B1, EIF4EBP3, MVB12A, NPHP3, ACAD9, DNAJA2, MAP3K4, IGF2R, SLC25A10, BRCC3, CFLAR, APOO, MIX23, MOV10L1, CHCHD10, PDSS2, FAM227A, RMND5A, RIC3, SNX14, NOL7, VWA8, SAMD15,
ZNF142, CCT3, HSPA4L, CCT5, NPBWR1, TYMP, HACD1, TSPAN32, MCM8, PSAPL1, MCF2, QNG1, KCP, YPEL4, TSHB, PLAAT5, ABTB1, TOP3B, ESRRB, ACP6, ZFX, GUCY1A2, GAB1, LIN9, TAS2R42,
SMIM12, ZNF276, SLC25A5, PLEKHM1, STARD9, RNF6, MECR, HYAL2, TECR, IGF1, CS, CYP4F2, CANX, UGCG, MED19, KCNK9, TMC4, CPAP, POLG, UGT1A6, THOC5, HK1, CYS1, FNDC5, GARS1,
SNX27, FOXA3, KLHDC9, EPB41L3, FARSA, GAN, NKIRAS1, SAMD10, SAMM50, METTL15, REM1, MAP2K3, CLASP2, PSME3IP1, ACTL6A, IPMK, SACM1L, C16orf95, GKAP1, HAPLN2, TLN1, DHX29, TBATA, TAF1B, POLD4,
SPTSSA, ANAPC2, INO80D, TAAR5, PDCD6, RAB22A, PLBD2, TTC38, ADAMTS17, EVX1, DECR2, FH, ZBTB14, ADD2, WDR73, PRODH2, RPS2, BCL2L14, RP1, MARK1, ACBD5, RECQL4, BIVM, CUEDC2, RIDA,
OLIG3, PGAM1, TRIQK, ZNRF4, ANKRD34A, LAMA1, SPOCK2, DIP2C, PRKDC, CDC50A, MAB21L2, LAMB1, SLC24A1, ONECUT2, UGGT1, NLRC4, MUL1, PAX4, SCAP, LOC100505478, ACLY, ASB14, SNTA1, RNF14, POU2AF3,
BYSL, GREB1L, AVPR2, EXOC6B, SH2D3C, LRP3, SCAPER, SEMA3A, ADAMTS7, KIF1A, MREG, MINDY1, UBE2N, ELOVL6, TRAP1, AMER1, NDUFB5, MAP1A, ZBTB49, SYT4, ZSCAN30, CCDC106, PLEKHN1, RABEP1, CSRP2,
NSDHL, HGS, HMX3, OGDHL, ABCC8, KCNJ11, RNF222, MPC1, DMTF1, PRKAA2, MAP1B, ACAT1, YTHDF1, TMEM192, TM9SF4, LEMD3, TUBGCP6, RBMS3, PRPF40B, EIF2B3, RHAG, DGKQ, NDUFB6, CDC50B, PPP2R1A,
NFE2L1, ZNF267, ASCC3, PCYT1A, CDC5L, DDX11, SELENOI, EMC10, MYH7, CATSPER2, MMP19, USP40, COX6B1, BDP1, NCS1, LIN52, MVB12B, MED18, SAE1, NDUFV1, EPPIN, ABCF1, TYW3, DDX31, TUBGCP4,
RHOA, NDUFA7, TMEM25, PPY, MCM9, RNF217, OCA2, ZNF846, TSTD1, SENP5, LIMD1, PANX2, MROH1, KIAA0930, UBE2V2, DIS3L, ADSS1, ABHD10, PTCRA, HERPUD1, PCDHB16, NRBP1, PRDM2, RABGAP1, DENND3,
TAS2R7, ZNF319, RNF212, GFRAL, SLC34A3, HAS3, BLVRA, IFNK, ZNF665, GABPA, UTP3, FMO4, FGD4, SUPT3H, ZFP2, VEGFB, MICB, PPTC7, CFAP97, ADGRG4, TRIM8, PPIP5K2, MSH5, SNN, TEX44,
ELF4, RBPMS2, MRPL35, COL19A1, ZNF641, LDHD, TBC1D15, MDH1, FAM170A, SNTG1, SEC23A, RPE65, SNRPD3, KRT222, MTREX, KIF5A, DRG2, LRP1B, AGO1, TSTD2, SLC39A13, KRT18, BCL2L1, IGSF23, PRDM5,
COL11A2, LCN9, INSR, GRSF1, SLC35B3, UBE3C, DMAC2L, IPO8, RBL2, ZNF341, ELOC, ABLIM2, CAB39, MPHOSPH10, PRXL2B, MAP6, MCTS1, ZNF790, PNPLA5, STAM, TAF7L, COA3, CIB3, SLC12A6, CYTL1,
MCPH1, PRAM1, ELP1, PPP1R13B, SGCB, SNAP29, NUDCD1, ADAM7, GRAMD2B, MAD1L1, EXOC4, LYPLA1, C4orf51, TADA2B, BPIFB1, PAX8, IFNE, IFNG, RINT1, IL33, SPATA20, PPFIA1, GLS2, PGCKA1, MB,
ACTR10, PCOLCE2, DENND4B, PNMA5, CXCL3, HDDC3, HOXC13, ALDH1A3, CLEC4D, ZMAT3, PSMC6, TMX2, DRC10, PDE3B, SLC25A3, HAGHL, DAXX, CABP7, APLP2, KIFC3, PHGDH, RALGPS1, SNUPN, COA4, CYP7A1,
PTBP2, HELQ, SLC16A6, AIFM2, VEPH1, ZNF106, THUMPD2, HSPD1, NXN, CD80, SDR39U1, ZNF235, CDC26, TC2N, TLE2, KNL1, MAP1LC3A, STX16, CLDN23, GREM2, KLHL26, RND2, HMX1, COG7, TBC1D9B,
PRPF4, PARPBP, CTNNBIP1, TRPV1, PBLD, ZNF180, ELOVL5, FRS3, PARD6G, ZNF585A, ATP8A2, MRGPRG, MYRFL, PIK3CA, CCNH, MPI, PIK3AP1, LMX1A, POLR2A, SRP68, FIG4, TIGAR, MOCS2, NAPB, BMPR1B,
ITPRIP, ERMARD, CCDC90B, CCDC89, BCDIN3D, ZNF274, ZNF687, RNPS1, PI4K2A, FAM81B, AQP11, TLE6, USP20, BICD2, TSPAN17, KLHL12, PIGX, NDUFAF2, UBE2D2, SNAP23, TRIM66, EGFL8, TMCO1, WDR72, TMEM72,
RANBP3, OGDH, ABCC5, GAL3ST2, SDCBP, MMEL1, MCOLN1, NOX1, KPNA6, KCNH2, OAT, P2RX5, SPAST, NHS, GTPBP3, KLHL32, ATP6V1A, BMS1, CEP162, ATP2B3, SLC25A37, ITPR2, CAVIN4, RPL28, MDGA1,
TTBK2, PBX1, MAP1S, LIPT2, UTP15, RBBP4, SLFN5, RAD23A, PDPN, CR2, RAG2, ZNRD2, TOM1L2, STRA13, NINL, CLCN6, ZNF827, FXYD3, SLC25A40, ZBTB7A, IVD, KCTD19, GSPT1, MIMS1, EHMT2,
SCFD1, SPSB1, PRSS38, PHRF1, CRYBG2, LRRC8A, MYH10, NACC1, ATP5MC3, DDX3X, HYPK, ABCC2, DNAJC25, LIG3, TPPP2, ELAVL3, ANXA10, SCN1A, GPR160, ZNF750, TRIM32, MIB2, PHYKPL, TBL1XR1, LRAT,
PRELID3A, RNF208, ZFP30, KIDINS220, APOL2, ZFP91, FIBIN, TMEM243, RPL30, ART3, OTC, RFXANK, IBTK, NME5, AGPAT3, STUB1, FAM124B, KLHDC8A, SCEL, TMEM165, RASSF5, KAT5, MISO1, SLC39A9, MAP2K7,
CMPK2, TTC34, FANCA, AARS1, COPS7A, AP3B2, CDA, LEPROT, CELSR1, COPS5, WDFY3, RTRAF, SYN3, RLIG1, ZNF251, PARP16, MRPL4, OSBPL7, COPS3, PNPO, CGAS, CCDC120, SNAPC2, BHMT2, SLIRP,
C20orf141, ENPP5, LETM2, CANT1, ATP5MC1, IRF7, UROD, TMEM255B, TRIM37, DACH2, FASTKD2, MAPK12, FAM229B, CDC42BPG, MAP4K5, RASA2, EIF2AK1, ME3, DAP3, ZCCHC3, ELOVL7, MOB4, ALG1, N4BP3, SRI,
C10orf88, SH3RF3, DNAAF9, AIF1, PSMF1, PLEKHB2, TJP3, DAAM1, NUP153, PNPT1, ELAVL1, PITPNM3, ACAD8, PKHD1L1, KANSL1L, C1GALT1C1, ATP6V1E1, XRRA1, SLC25A39, CRAT, FBXO41, COPS6, PSEN1, MRTO4, PCDHB1,
PEX11B, NDUFA3, IRGQ, CEP57, ERICH6, PRORP, USPL1, HFE, ADAM20, PKNOX1, TMEM250, CHRAC1, PLCL1, SCARF2, SMARCC2, RAD52, ZNF786, PIP5KL1, SFXN4, PCNX3, ADCYAP1R1, MOCOS, NME4, CYP2U1, IDUA,
AQP1, ZC3H12C, DDT, PIK3R3, HADHB, CEPT1, UAP1L1, FBXO44, CAMKK1, LMNA, PDCD2, WFIKKN1, BCLAF3, AUH, CLPX, STEAP2, CPEB2, SEC24C, UQCR10, RNASE2, PRPS2, ARHGAP12, TAS2R38, RTL4, PLAC8,
TRARG1, ST18, ALX1, CORO6, TTC39B, TBC1D9, IFT27, DAO, DUSP13B, KRT32, FBXO11, PLEKHM2, SYF2, SLC25A17, VPS35L, ZFP41, IDS, GRIK4, COX19, FLYWCH1, TMEM41B, FAM185A, PNKD, DCUN1D4, MGAT2,
DNASE1L1, CPEB3, MARS1, KLK14, CISD1, GEMIN5, IQSEC1, ATG2B, RORC, TUBD1, TRAPPC3L, CCL11, SUSD1, AKT1, DOK1, RBBP5, PPCS

Low expression (535):
MGAT1, SDS, TMEM144, FRMD6, XPO1, F2RL1, TRAF1, C1orf56, LAP3, PRMT2IP, EDARADD, ANGEL1, SOBP, CCSAP, PLA2G3, AREG, CCDC59, TMEM213, HHIPL2, C5orf52, CYRIA, TBPL1, ZNF608, NAA15, MFAP2,
TLCD4, MACC1, ARHGAP17, DDAH1, EPN2, ATXN1, CHST4, POLE2, MRI1, SCN5A, C3orf70, CNGA2, MPIG6B, OSBPL10, TMEM100, MYOZ1, BTBD3, UBTF, NATD1, TSLIG2, NUP107, FAM32A, GIMAP6, HIGD1C, FGG,
CPT1B, EYA3, PAN3, ST8SIA2, FAM110A, KRAS, FGD6, PAX3, GPR39, KLK5, SSX2IP, RPTN, MTERF4, SLC3A1, CSTPP1, MORC1, DHX33, SNU13, NUP88, GDPGP1, ADAM12, BTG3, SYPL2, CDCA3, CDK7,
HMG20A, ADGRB3, AGXT, CENPT, TIMMDC1, NOP16, TM4SF4, BKGD, PLA2G15, GALNT18, CDHR5, DHRS11, PCSK5, CORO1A, NUDT13, INTS13, FXN, CDC42SE1, ARHGEF18, PHTF2, PLEKHO2, ICOS, FAM89A, CAMK2A, SYTL4,
MMP1, CA4, ERBB2, IDO2, GUSB, LRRC42, CTPS2, LMO2, PROZ, SPATA32, PFAS, PCDHGA12, EBI3, RASSF9, CDK5R1, H2BC18, CAMK2B, CHST6, PRKAG2, MCOLN2, SLC25A41, LSM11, DIABLO, SPRY4, HTRA3,
CCR3, FNDC7, FBLIM1, WDR45B, RSL24D1, CDC42EP1, NCKAP5, INF2, PLXNC1, EFCAB7, IFRD1, BRD3, NR4A1, PDK1, ARHGDIA, RGMB, SYT1, BSND, SIL1, CEBPD, YJU2, SLC35D3, EFNA1, BORCS6, WDR64,
REEP2, FAM20A, NCAN, ASIC2, IL12A, NECAP2, E2F1, NTMT1, ORMDL3, MED29, TNFAIP6, AGPAT1, RNPC3, SPTLC1, TEP1, RBM8A, SSC5D, EEPD1, ERLEC1, IL2RB, LHX6, GDF6, GNAI1, SIRPB1, MED30,
ARF4, MED25, SH3TC2, DOK3, ATF7IP, USP30, VSIR, LILRA5, IGSF3, CRTAP, CD5, HEBP1, ZC3H10, CDPF1, SPATA2L, FOXH1, MAT2A, TMEM116, APPBP2, SLC43A3, EIF3B, MTG2, POLR3H, LECT2, CZIB,
NCAPH, HOOK1, MPP3, CDX1, TBC1D10A, B3GALNT1, PRR23A, INPP1, SERPINA1, ACTL9, AP3M2, FGL2, LHFPL4, TOM1, YIPF5, PHF23, CFAP410, C19orf25, GPR3, GPR156, GET4, PARP10, SGCE, KDELR1, SHISA5,
BRINP1, PDIA5, CIDEC, EXTL3, PPP1R3C, FCMR, PAPSS1, MRPL38, GPR26, GUCY2C, DUOXA1, CELF3, NAT14, KLF10, THOC2, BHLHA9, COA5, NABP2, HTRA4, SMTNL1, LITAF, CXCL17, ZMAT1, FOXO1, NADK,
TRDN, GCK, ACSM3, XRCC1, HMGCR, OR1L6, RETREG1, CILK1, PDE8B, STAT5B, TMEM11, GNAO1, DERL1, TOMM6, MMP14, XRCC4, LHX2, PSMB11, ANKRD53, COL23A1, THAP1, TIMP2, NME3, NXNL1, MEF2D,
SIKE1, PTPRS, DDX39B, KITLG, CDKL5, CFAP90, ADGRA2, FBH1, TASOR, SI, DOCK2, PRKCA, DHX32, IL16, PRSS23, ZNF638, MAIP1, SP7, NETO2, DCBLD1, SLC36A2, SPATA4, GPR88, ELMO2, DCAF12,
EPX, OR13D1, LSM1, INPPL1, CHTF8, EAF2, CHCHD6, LYPD1, PADI6, PLEKHF1, ZSWIM1, POMGNT1, LOC100132146, ST8SIA6, PARD3B, COL18A1, FGFR4, SLC30A1, MAK16, NPY, RAC1, OLFML3, CHAC2, USP24, CDCA5,
DGKH, IRF5, OR1B1, CCDC9, BROX, AVP, IGFBP5, SLC35F1, ZBTB5, WIPF2, HNRNPDL, SSR3, WASF2, ETFBKMT, ARF1, LRRC2, KCNS2, FAM133B, LRG1, INO80, PITX2, GARIN5B, POU4F3, MYNN, PSMG3,
ZFAND3, CHD3, METAP2, POLR1G, OR5A1, GAS7, PRKAR2B, PRSS16, MAJIN, SLTM, DNASE2B, SP110, GRM1, ALKBH4, SLITRK5, DCTN2, REEP3, LIPG, SNRNP70, SLC17A9, ITGB7, ZNF282, TCP1, KCNH5, SELENOK,
BARHL2, ITGAL, EYA4, ALPL, UBE2I, CLVS2, CD7, MICAL1, PHAF1, CEP290, ITM2C, CEP57L1, FKBP1A, RIMS3, LRRC56, CSN3, SBSN, GLIPR1L2, KCTD17, TMEM161B, PDZD11, LRRC8B, ZNF408, TGFB1I1, STK26,
BIK, GGA1, VPS37D, ZMYND11, POFUT3, AADAT, MAN1C1, EYA1, TGM4, PKP1, ARHGDIB, CCDC198, NMI, PGM2L1, RFX7, SLC41A1, CINP, CCR5, S100G, SYS1, CCDC169, SLC46A1, PHF12, BTBD2, EIF2AK3,
CCDC77, ATP6V0E2, SORCS2, RHBDD2, AGPAT5, CD47, RAPGEFL1, RPS20, LRRC18, POLR1D, ATP6V0A2, PPP1R17, PCDHGB5, TMEM132D, DAPK2, DPP7, DCTN5, ARMCX2, SAXO2, APOBEC3B, GGT1, SPPL3, TRH, TUBG2, FXYD7,
SLC33A2, LRFN4, ILKAP, MRPL36, DPF1, SEC61A1, PRDM9, RNF144B, PLA2G10, EPHA6, INHA, PTPRZ1, UNC13B, HSD17B4, DGAT2, EXOC3L4, BTG2, CFAP299, SHC3, MANSC4, HSPB7, N4BP2L2, AADAC, POLE3, MRPS17,
NRAP, CD200R1L, MPV17L, B3GNT3, CACNG3, CNPY3, NEMP1, OR13G1, TMEM14C, APOC4, LEFTY1, EPC2, FRMPD2, CTXN1, MRPL33, BAZ1B, TM9SF1, ZNF426, LUC7L, SETDB2, TRAM1, FHL2, DIS3L2, TNFRSF17, TMBIM6,
TWF1, DVL2, UQCC4, BPTF, GLP2R, KCNK10, RCC1, TRIM68, SCLY, RBSN, U2AF2, ZFP36, GABRA4, ABCA3, SNX11, LSM6, OR4Q3, RGS1, ADRA2C, H2AC25, SERPINA6, PPP2R2C, RTP4, PIKFYVE, MTMR9,
GPR132, MAZ, SCAMP4, SSTR1, MAP3K5, PUM1, NANS, C19orf81, MBNL2, ALAS1
